microRNA set: phospholipid catabolic process
Species: Homo sapiens
Database: miEAA, miRPathDB GO Biological process mature

microRNAs (1):
hsa-miR-8053
